dolichyl pyrophosphate Man9GlcNAc2 alpha-1,3-glucosyltransferase activity
Xenopus laevis, Gene Ontology annotations

Catalysis of the addition of the first glucose residue to the lipid-linked oligosaccharide precursor for N-linked glycosylation; the transfer of glucose from dolichyl phosphate glucose (Dol-P-Glc) on to the lipid-linked oligosaccharide Man(9)GlcNAc(2)-PP-Dol.

Identifier: GO:0042281
Synonyms: dolichyl-P-Glc:Man9GlcNAc2-PP-dolichyl glucosyltransferase activity
Parent terms: is a dolichyl-phosphate-glucose-glycolipid alpha-glucosyltransferase activity
Aspect: molecular function
Evidence codes: IEA electronic annotation

Genes annotated directly (2):
- alg6.S (ALG6, alpha-1,3-glucosyltransferase S homeolog): enables, IEA
- alg6.L (ALG6, alpha-1,3-glucosyltransferase L homeolog): enables, IEA
